# epithelial cell proliferation involved in prostatic bud elongation

Organism: Canis lupus familiaris
Source: Gene Ontology annotations
Aspect: biological process
Evidence codes: ISS sequence or structural similarity

The multiplication of epithelial cells, contributing to the expansion of the primary prostatic bud.

Genes annotated directly (1):
- SOX9 (SRY-box transcription factor 9): involved in, ISS

Identifier: GO:0060517
Parent terms: is a epithelial cell proliferation involved in prostate gland development; part of primary prostatic bud elongation
